Transcription factor: UBE2I (ubiquitin conjugating enzyme E2 I)
Species: Homo sapiens
Database: TFLink, small- and large-scale evidence

Targets (75):
PTPN2, NME1, METTL15, NDUFAF4, HTD2, RGS5, ARFGAP3, GOSR1, GABPB1, NUF2, NME2, PCBP2, PRPF18, RPL24, TMEM234, MRPL19, DUSP11, SYNCRIP, KCTD9, NDUFB7, TGFB1I1, FLOT1, EIF2D, QARS1, ERRFI1,
SDE2, ARID1A, KLC2, CCDC77, USP35, RPP14, BDNF, BCL6, R3HCC1, STOML1, TSLIG3B, ZNF165, KCTD21, TTC5, RBM45, SHFL, PHAX, CDCA2, LNX1, RPL38, NUDT9, DNAJB1, HRAS, SLC35A3, PDZD9,
GPR180, ABCD3, CCNJ, STX16, STX16-NPEPL1, VIM, BRWD1, SYT7, COL6A1, KDM5A, SNRPB, RPLP1, VSTM2L, SLC9A1, MTF2, PLXDC1, PML, GTF3C3, H2BC3, ANKRD33B, DHX8, ZFP36, QRICH1, RPL26L1, GNAS
